# MAFK HEPG2 HG19

Organism: Homo sapiens
Source: ChEA3, ENCODE ChIP-seq library
Content: genes bound by the factor in one ENCODE ChIP-seq experiment

Putative targets (2856):
WDR11, MTERF2, H3C10, F10, ZNF300, FAS, RABGGTA, SEM1, MBL2, CIMAP1C, UGT2B4, ZNF527, SNAPC5, CCNDBP1, USP14, GGCX, ALDH7A1, TBL3, RACGAP1P1, CEP76, ZDHHC9, RPS7, RNF113A, ARFGEF2, PDCD5,
NPM1, ELP2, CAP2, E2F6, IP6K2, FDPS, GLYR1, SUCLG1, WDR82, MRPS16, CHMP2B, SRSF4, RNF139, ATF5, CBX1, EIF2S2, MRE11, PUS10, PIGK, MIR3936HG, UEVLD, ARF1, PEX16, LRIG3, SMARCAL1,
TMED10, ERICH6, PSMB7, CITED2, UGT2A3, SSR3, BTF3, TRAPPC2L, SNURF, LACC1, DCAF10, ARF4, GDE1, FBXO48, COX7C, DHX38, GART, NIPA2, LZTFL1, G6PC3, LUC7L, MMP14, RPL23, ACLY, MRPL58,
HSPB9, ZNF484, ERI2, HSPA2, HSD17B11, NSG2, APOH, ZNF501, DGAT1, BATF2, GTSE1, ZNF862, TIGD1, BUD23, P2RY12, CMA1, MZT1, SEPTIN10, TBC1D19, LUC7L3, PDCD6IP, BORCS8-MEF2B, ERCC5, OR7E37P, CSTF2,
SDR39U1, TLE3, ZFAND5, H2BC10, ALG8, HDAC6, NOM1, AFF4, SLC60A2, POLR3F, SPNS1, GNAI3, APOOL, ZSCAN9, EDEM2, SDC2, PLCXD2, ARL6IP6, ZNF737, NAT9, SAR1A, CCDC88A, SMG8, TGFBR2, MBLAC2,
DCAF11, USF1, LTO1, NSMCE2, UBQLN1, PSMA5, BPGM, RBM19, MTPAP, RNF20, ABT1, KLF10, SORBS1, NKIRAS1, NUP35, RAB30, CDC123, LTA4H, SRSF6, TUFT1, PREPL, XRN2, EIF1AY, POP5, MOB1A,
ATG16L1, PSMB6, MIR2277, GPX2, TTC14, MIR3678, ZNF440, H2AC21, CEP120, RAB6A, SYNJ2BP-COX16, INTS13, DR1, NDUFA5, DICER1-AS1, TMEM214, APOA1, SELENOP, IFRD1, MAP3K2, NOL10, NCAPH2, LENG1, GPKOW, ZFYVE27,
CDKAL1, PGBD4, PHF6, TTC17, LIG4, ZNRD2, TMEM74B, THADA, UTP25, PRDM10, LSM3, CDC73, PMM2, MRPL53, LIX1L, RAD23B, RUSC2, GOPC, MRPS18C, ZNF789, ZNF148, G6PC1, PTGR2, QARS, LONRF1,
OAZ1, ZBTB48, COIL, B4GALT7, ETF1, BNIP1, HNRNPH1, TENT5A, GPR108, BACE1, SPCS2, GNS, RPL36, SUPT4H1, ZNF12, LYZ, SACK1D, TM7SF2, SRP72, SLC26A1, MRPS7, CDC23, ZNF43, RPL13A, NOC4L,
CSNK1D, DXO, MRTO4, LINC00488, ATP5MF-PTCD1, IKBKE, DNALI1, STRAP, TANGO6, TSC2, EEF1E1, ATR, DAGLB, CNOT2, FANCL, HMGXB4, BUB3, TARS1, TMC7, PPP1R8, LHPP, POLR1F, PRKAB2, NEU1, PCK1,
RNF26, ABCA11P, ETV1, FAU, CEP290, RAB5A, CCDC6, CLEC7A, DDO, NFAT5, DMAC2, SINHCAF, ACO2, CLDND1, POLR3A, ANXA2P2, HARS1, TRIM14, MRPS35, TMEM203, SPATA24, DNTTIP2, SYS1, COMMD2, DANCR,
TUT1, IER2, ABHD13, NAGK, TMEM222, UFL1, CFAP43, CCS, CPSF3, ANKZF1, SUPT20H, ASPH, EFTUD2, SLC45A4, IPO11, ZNF530, METTL9, SNORD12B, WDR35, ODAD3, SLC39A11, GOT1, NDEL1, ACSL3, ACADSB,
RETREG3, ERRFI1, KIF11, RALY, GLRX, DEAF1, GEMIN4, SBDS, RAF1, PARK7, LYPD6, OTUD6B, THUMPD1, ARAF, FBXO46, SLC25A15, TSPAN4, ZNF490, FBXW11, OPA3, HYKK, MTERF4, EID2B, SYP, IMP3,
LYSMD1, TMEM140, PSMA6, NPLOC4, RBMX, SKP2, BSG, DNM1L, SLC3A2, CNDP2, TMEM25, CUL2, TCEA1, SEC23A, SRFBP1, MIPEP, MRPS15, POP4, TIMM8B, SDHAP3, PSMC1, KLHDC3, GTF3C4, AMN1, GCA,
UBA52, NGDN, TMEM53, ZSCAN20, DPAGT1, GSR, HSPA8, NCOA5, KLKB1, CDK5RAP1, GDAP2, RNF166, CRY1, PI4KA, FOXN2, N4BP2L2, YWHAE, JMJD4, SDHAF2, NUDT15, MCM8, CCDC43, SSNA1, HDDC3, SPTLC3,
RBM48, UBE4A, DDX24, CLINT1, ZNF791, PIAS1, APOBEC3A, TMEM123, PSMD11, AARS2, BTBD18, ZNF699, KIF22, FAM8A1, NOA1, RANBP2, MIR2117, KLK11, PTS, TPT1, LINC-PINT, CP, RPL10A, THAP10, RBMS1,
MIR4522, PSMG3-AS1, APOB, IREB2, RBM45, EIF5, ETV3, ZNF778, ZNF709, MUC15, BAP1, PPME1, ZNF675, FAM24B, RBM4, USP30, CPSF1, SNORD111, DDX19A, CHD2, FAM162A, E4F1, DEF6, MAGEF1, SNORD19B,
TCHP, FLYWCH2, ATP6V1G2, DNAJC27-AS1, RAD18, TMTC3, MLX, SNRPD1, KRT10, CCDC116, SMC5, MORN2, ARV1, MIR3652, TAF7, STBD1, ZBTB43, ATAD5, UMPS, APTX, TAF12, HIGD1A, OR52K2, SLC25A37, LYAR,
RPL13AP5, MFN1, GTF2H1, ZMYM5, SEC23IP, ATP1A1-AS1, IL5RA, KANSL2, ZSWIM1, MYLIP, NUP43, USE1, RFESD, NDUFA11, RRP15, FRA10AC1, DNAJC9, TBC1D5, RANBP3, NCKIPSD, SNORD100, CADM1, AP1G1, FKBPL, CALR,
DUSP18, MARCHF6, MUS81, HNMT, TRIM8, HELQ, RRP1, ZC3H11A, EPHB1, ZNF397, ZNF184, TIMM10B, EEF2K, VASN, HMGXB3, CDK4, MBNL2, FAM174A, ABCA5, NRBP1, MIR4733, TRIM37, TOX4, ZC3HC1, ERCC6,
ZRANB3, SNHG12, PALM3, ERAL1, VPS45, PIM2, RRP12, RHOB, MRPL34, NPM2, SRPX2, CCL15, HACL1, PNP, WHAMM, CKAP2L, ZNF319, ZSCAN16, SSR2, VCPKMT, INPP5K, NMT1, FANCE, EPN3, RSRC2,
TNFRSF10A, AKT1S1, NDUFAB1, EIF2B3, BZW2, TUBE1, SLC25A51, LRRC8B, LRRC59, BBS10, GINS1, IL12RB2, SAT2, SUMF1, EIF2D, ZNF678, RETSAT, OGG1, CAPNS1, ARRDC3, ZNF33B, AADAT, MRPS17, CASZ1, SRP68,
YEATS4, SRRM2, TCF12, RNF8, CALN1, SOWAHC, IFRD2, TATDN2, SMARCA5, PMS2, RPS15, PRR19, MRPL49, HIGD1C, UBE2F-SCLY, TMEM208, RTTN, NBR2, ESYT2, EZH1, KLHL7, RSAD1, MIR4519, ABCC2, AKR1A1,
SYS1-DBNDD2, RPL30, ACTG1, DOHH, POLRMT, RTN3, PPP1R3E, PIK3IP1, HIRIP3, SGSM3, SULT2A1, ARHGAP19, VAMP4, DPH1, NR1I3, FADS1, CWF19L2, RPIA, SPRYD7, ELP4, INCENP, AFMID, ETFDH, MIR3655, PDK1,
TBCB, XYLB, PDCD2, ECSIT, GOLGA7, TMEM9B, HERPUD2, RPL3, ABI1, HDX, ATP2B4, GAK, LINS1, TUBD1, ASTE1, XPOT, TOP1, TTLL5, ZNF44, MXI1, JRK, CREB3L3, AFF1, NIF3L1, FHIT,
ZNF112, PDC, CNOT7, DNAAF11, BCL2L2, CIAO1, KCNQ1OT1, PPP1R7, MED8, BAG4, SERPINC1, TMEM161B, CRYGA, COA7, HERC4, KLHL18, ZDHHC4, AURKB, VPS33B, PLA2G15, PIBF1, PHF14, PACC1, MAD2L1, GALE,
NUP214, AKAP17A, SAYSD1, MEAK7, H2AC17, ZNF221, UNC79, HAAO, NEMP2, LIPT1, ATP2B1, DPP9, PPP2R3C, GCC2, ARMCX3, VAMP1, GNB1L, ASNSD1, SF3A1, DCTN5, KBTBD3, GON4L, GRPEL2, VNN1, CAT,
NDUFB6, GOLGA4, TRAIP, CENPQ, NSUN6, WASL, PRKDC, ZNF329, TAF6L, RPP30, RPL24, WDR31, THOC2, AP2S1, UBQLN2, RSL1D1, PCYT1A, ORC5, MBOAT7, UGGT1, GLO1, FPGT-TNNI3K, IQCE, ZFP2, ZNF284,
MIR564, SAFB, PALB2, LCMT2, FASTKD1, PNKP, CSTF3, ATP5MC3, MTMR6, UTP18, FAHD1, PTPRG, PSMC6, UROD, TIMMDC1, HPS4, NCDN, SERINC1, SMIM26, KRAS, EIF2B1, PSMC5, ZNF549, FOS, G3BP2,
TMF1, CATSPER2P1, NHSL1, CUEDC1, DSE, PARP2, ZNF276, SMARCE1, TXNDC12, ISY1, F5, BUB1, MIR130A, NUS1, H2AC11, BLZF1, TMX3, PCCA, HMGB2, PACRGL, TIGD4, ZNF442, FUCA2, SCN9A, CCNB2,
CRIPT, CPNE1, CDKN1B, PLK4, NDUFS1, THSD1P1, FAM133B, RCC1L, EIF4A2, IRF9, USP15, COG8, TRMT112, CCP110, THAP6, TMEM39B, ZNF561, MCCC2, PNN, ZNF668, SWI5, RELL1, POLR1E, FRS2, LARS1,
RTKN2, ATP6V1C1, UBOX5, PIGU, EIF3L, LIN37, BDH1, MAP3K11, PDCD10, H4C8, ZNF696, PUS1, SURF6, DLGAP1-AS1, CLEC16A, COQ7, PSMD6, IFT56, UCHL5, LYVE1, TIAL1, CLDN1, SRP54, SNORD17, ZNF837,
PURPL, ALDOA, CUTA, OGA, POLE3, LEMD3, GPR19, HAUS2, SETD6, IFI35, ZNF100, ZNF620, KIAA0753, ZNF410, TMEM59, CD59, GOLGA2, ISCA1, H4C16, DDA1, RHEB, EPG5, ATG14, AP3M1, ADPGK,
RPL14, SMYD3, CCDC40, RPS4X, RPS27, PRELID2, ECE2, TMEM67, NWD1, TTC9C, KRR1, CYB5R4, RPAP1, FAM111A, NFKBIA, RMDN3, FOSB, PIGG, CHD6, NAA60, EIF4G2, CTU1, GTF2H3, KIAA0825, MIR548H4,
REXO4, POLR3C, TRAPPC4, MSH2, JPT1, MIR4738, SCAF8, DCDC1, IFT20, AP5Z1, GALM, SKAP2, SEZ6, CDNF, NBEAL1, PUM1, RAD51C, SNHG20, SLC25A5, DNAI1, LRTOMT, S100P, MRPS21, NABP2, NAPG,
ACSF3, NR1H2, LMTK2, FAM117B, DNAJC1, TMEM175, LARP1B, RAB39B, LRRC14, RPL9, COPS3, RPL7L1, ZNF17, FANCG, STEAP2, PCDHGA1, NAP1L6P, CDCA5, MNT, PIK3R4, WASHC5, FXR1, IRF2BPL, PIH1D1, KLHL12,
DDX23, PRPF6, GGA2, LENG9, PPP1R12B, PSAP, NRAD1, SMAD5, GPS2, ZNF174, ZNF558, NR2C1, BTN3A1, KCTD5, LDHD, TAF13, APBA3, AUP1, ATP1A1, IFNGR1, TGDS, SLC30A6, IDE, NDUFA1, ZNF143,
FAM168B, POLL, PIGH, JMY, TECR, MRPL35, TMBIM6, AURKAIP1, DNAJB2, CD68, BTBD3, METTL3, RABGGTB, CYRIB, RMND5B, RECQL, HCAR3, FBXO30, NXPE1, TNFRSF10D, SEPSECS, OR7E14P, SNRPB2, CRBN, SS18L2,
NBR1, CES1, NAT10, SILC1, ITGB3BP, ZNF581, DCBLD2, CCAR1, MRPS11, POFUT3, LRRC57, CCNT2, TMEM139, YY1AP1, ZNF343, SRRT, RPS29, F7, CMTR1, GCNT3, BBX, LRRC49, PABIR3, CEP57L1, BRAP,
SPC25, WDR36, XRRA1, GCH1, RERG, SRSF7, TMEM68, NDUFS4, MIR3175, TTC32, MIR554, ZNF461, GAPDH, ADHFE1, PSMA4, OTUD7B, CENPP, TAF2, TGS1, PCBP1-AS1, HCFC1, NME7, MRPL20, CPEB3, TMX2,
HECTD3, COXFA4, RNFT2, TSLIG3C, PDCL3, MYH7B, VPS41, ZNF611, ATP6V1G1, SUOX, MRPS12, FGF20, C1S, MOGS, RPS5, ARFGAP1, ACP2, ODF2, TADA1, RBM28, DQX1, SPECC1, ZCCHC7, TSC1, SLC30A5,
TPK1, ZNF37A, PALMD, ABCB6, HAGH, FYCO1, EEPD1, TIMD4, SAFB2, SURF1, CDCA2, PRPSAP1, CKLF, ZNF331, GINS3, PRNP, VPS33A, KBTBD8, RBM22, KIF15, TMEM234, STARD3, KPNA2, PLAAT4, CDKN2AIP,
EIF3K, ESCO2, VSNL1, METTL1, SPTA1, BIRC6, CCDC167, LUZP1, SF3A3, ZBTB35, NOP2, STX16, ATF7IP2, ARL15, SMARCAD1, WDR53, ALG11, CLCC1, RNMT, KCTD21, CHUK, YIPF1, UBAP1, MTERF3, CYCS,
DNAJC10, BET1, PSMC4, VPS28, STARD3NL, SECISBP2L, MTREX, CCDC80, VIL1, HIBCH, YBEY, ZNF443, DYNC2LI1, MIR1538, TTC31, H2BC3, NOL11, MTIF3, MBD4, TUBG1, BLM, SPRY4, DDX18, TMED1, COX16,
SERTAD1, REXO2, IK, NFX1, RTCA, YJU2, LRRC8D, SDHAF1, RPN1, NUBP2, UBXN4, EHD1, ZC4H2, KBTBD7, MFAP3, NOL6, ZNHIT3, IGHMBP2, NDUFS3, CNKSR1, IPO13, MYL6B, GPATCH11, AGT, GLT8D1,
ZCCHC9, GALK2, PHOSPHO2, CWC27, NAPB, ADGRE1, TCEAL1, HCCAT5, OPA1, SLC30A7, UGDH, GIT2, WRNIP1, RIF1, SLC39A6, CD320, CA5A, POGK, RNASEH1-DT, FOXRED2, TMEM106B, ZNF841, UBE4B, EFCAB11, FAHD2A,
AJUBA, B3GAT3, ZFYVE1, FCSK, KDM5A, GJB1, HAO2, XBP1, CCNH, B2M, FIP1L1, SPHK2, SNHG11, MAP2K4, ITCH, SNRPF, RGS9, DDX54, BPIFB2, BBS9, WSB1, TBC1D13, STK16, CCL20, FANCI,
CDK2, KBTBD4, ZNF23, TMEM116, MRPL19, HNRNPA1, RPS20, ABCD4, CEP135, MIR22, NCBP1, DGUOK, QTRT2, CCT4, ACOX3, NDUFA9, BLOC1S5-TXNDC5, ATP5F1D, OGFOD1, RNF103, ZNF714, EIF4A1, C3, EXOC4, PYROXD2,
FABP1, TSFM, ATG7, LRRC47, IFT70A, TXNL4A, MGAT2, COG7, UBE2T, THAP7, SF3B5, EDEM3, ACTL6A, CENPL, RBL1, ZSWIM3, WDR90, ATP5ME, MAML1, MED17, LARP4, MRPL21, SPATA4, LGALS8-AS1, PTPN11,
INO80B, MED4, MAGOHB, AP3B1, PDCD11, FRG1BP, SARDH, ENDOV, RPRD1B, MST1P2, EPDR1, EXOC8, GRN, FADD, MIR320A, GRWD1, FAAH, TRAPPC8, TSLIG3B, MYO7A, EIF1B, ANAPC11, ERCC8, SYT2, SPRYD4,
CCDC126, DIAPH3, NDUFA10, KRTCAP2, SEPTIN7P2, TRMT6, PEX3, TCTA, RARA, POR, RBM14-RBM4, NCK1, DROSHA, SRI, TTC27, RAB7A, PRMT7, TIMM22, ANKRD1, TTC28-AS1, MAP3K4, TYW3, NABP1, UBXN1, FAM161B,
SRRM3, RPL15, ZNF91, UNC45A, SNORD71, BAHD1, NUP205, ARL3, WTAP, PEX13, ACER3, MTARC2, RBM14, CPE, KDM8, ZNF572, PWWP2A, CUEDC2, FARSA, STX16-NPEPL1, XPC, UBR7, MIR4705, CIAO3, GOSR1,
TNPO1, SMG9, POLR1H, NOP14, RPS26, MIR4719, GTF2F2, OMA1, SNX5, UBE2L6, SLC5A11, SAP18, VPS11, JMJD1C, ANGEL2, ABHD2, BRF2, SCARNA2, DYNLRB1, DDX31, TET1, FGG, BPHL, COPZ1, ZNF629,
CCDC66, DDX5, KCTD14, RPS2, MED23, DIDO1, MRPL4, TATDN3, EWSR1, MMACHC, H2BC5, DKKL1, STARD7, DPCD, OST4, ZNF230, RBM8A, ZNF574, SASH1, U2SURP, PCDHA10, ASB6, ZHX2, TTC4, EIF5B,
GTPBP4, MRPL42, MXRA8, ZNF408, ZNF655, PRP4K, SKA1, CHMP1B, PCNA, PSPH, GAS5, KRT8, DUS4L, TMEM101, ZMAT5, CHMP4C, JKAMP, NECTIN3-AS1, ZNF30, BPNT1, MRPL55, RANGRF, PAPOLA, JPX, MIR106A,
TBCCD1, SEC31A, CDR2, FBXO16, MAP1LC3B, MIR17, MAGI1, TRIB1, STIL, UBE2E1, RPL36A, DTD1, TMEM186, EFCAB7, ESS2, RFC1, FAM47E-STBD1, ZNF563, TSGA13, TMEM14A, RRM1, TSEN2, CPSF2, CSE1L, NARS2,
TOM1L1, VTN, TK1, SLC25A32, WRAP53, ZNF879, PRPF18, DNTTIP1, TMEM147, VPS13D, SYVN1, MATR3, HPD, SLC26A6, ALDH16A1, TSN, GGH, SIGLEC12, PBLD, UBE2H, MDM4, DNAJC3, OR10X1, H2AZ1, WDFY3-AS2,
TOMM5, TERF1, TAF8, ZNF772, H1-10, ZFP1, DDX39A, LSM6, ADAT2, RPS28, PNPLA4, GTF2E1, EAF1, SUPT5H, SEMA6C, ZNF548, UBE2F, PIGA, ANKRD26, ARFRP1, SCNM1, INTS10, RMI1, RPS3A, NDUFA6,
ZNF684, GTF2A1, ANAPC13, ERBB3, H2BC8, ANXA9, TMEM14C, ZNF740, ELOC, EEF1G, NOC3L, RNF11, SCAND2P, DHX29, CYP51A1, MTIF2, NFKB2, ZNF224, FAM32A, RPL37, GPCPD1, HSP90B1, CRYGS, ATP5IF1, KLHL28,
EXOSC6, SF3B2, CROT, TXNRD2, COASY, TRMT5, BRMS1, NDC80, BTN3A2, DELE1, PHKG2, CILK1, EIF3D, ZNF660, KANSL3, NGEF, VPS16, KAT8, NSMCE3, CRYZ, ZFP14, MRPS14, NBN, SNRPA1, FAIM,
GTF3C3, ZNF593, DLD, RAB43, CIAO2A, DHRS2, MIX23, PDCD2L, GEMIN2, DHX33, CNOT4, DAB1, RPS16, KCTD16, MTFP1, SYTL1, DHRS7, DERL1, LYN, ACTRT3, INTS9, ITGB1, SRC, HAX1, MASP2,
RPL36AL, SLC35A3, CIRBP, NOL9, ZNRF2, CEP68, ZFAND4, KCNJ18, SNORA69, MGST1, GNMT, TRMT1L, MARCHF8, PRR14L, PNRC1, NELFA, RPL22L1, DNAJC12, CCNA2, GARIN2, MRPS9, UBE2G1, BDNF-AS, SLC25A53, CSKMT,
SP3, ZNF670, MIOX, RPL31, RBBP9, RPP14, COX8A, MDP1, MYH10, SSU72, RNF6, PLOD2, MARS1, KIF27, DLGAP5, ADPRS, FKBP2, SRPRA, PLEKHB2, ADAM17, TIMM17A, PTP4A1, THNSL1, STX5, U2AF1,
VPS39, CHADL, RWDD3, PRKCSH, ZNF813, MIR2110, RNPC3, SPATA17, EEF1AKMT2, UTP15, ATAD1, STAG3L4, GNG5, CCDC86, TRMT10C, FOXD2, MMUT, VKORC1, DDIT4, SEC61G, ZNF569, DCUN1D5, ZNF211, ME1, TIPRL,
DST, INO80B-WBP1, ARL6IP1, FLRT3, POC1A, SAXO6, TMBIM4, ALCAM, NCOA3, PANK1, SESN1, DNAJC27, NUPR1, CHMP1A, RANBP6, CCDC142, DKC1, CYB5B, HMGCS1, SCARNA15, GCDH, MRPS10, NDE1, KIF2C, KCTD11,
BTBD1, PEX10, RPE, CUL7, SNORA70B, PDRG1, H2AC6, USP16, SWSAP1, UBE2V2, ETV4, GABRR3, DPH5, ZBTB6, PTPDC1, ATXN10, NDFIP2, ELAC2, ARL4D, LANCL2, DHX36, HP1BP3, INO80E, KPNB1, RBSN,
PIGT, TLN1, SEPTIN7, PSMD12, GLTPD2, ZNF195, SURF4, SETX, LHFPL5, DLX1, TXNDC17, DMGDH, CLPB, SEC13, CC2D1A, PPOX, MKRN1, EXOSC9, ESF1, FANCD2, RCE1, NAXD, TMEM179B, SEMA4F, ENO1-AS1,
ZNF426, CENPW, TNPO2, NUCLEOLIN, CEP57, HELB, RND1, PAM, TNFRSF10B, CEP43, AGPS, SPCS1, CCDC134, MCM4, ZNF670-ZNF695, TRIP4, SRP19, INHBC, SNAPIN, S100A13, VCF1, MRPS28, MRPL2, EAF2, ASH2L,
KDM3B, TBC1D15, MILIP, MUL1, MARVELD2, DBNL, EIF4G3, TNFAIP1, RPS6KB2, MAFF, RPS24, OCEL1, NAGPA, POC1B-GALNT4, MRPS26, AMD1, ZNF579, CTNNB1, RNASEH1, ANKRD49, EIF2S3, CNNM2, SCRN2, SERINC3, U2AF2,
ITPR1, EXD3, KBTBD6, CTU2, COPS9, DNAAF5, HES1, SIPA1L3, H2AC2P, MCPH1, SC5D, PTCD1, GTPBP8, ZNF57, RSPH3, CTDSP1, CDK2AP2, RBM25, YIPF4, LATS1, SEC24D, SNX14, PRCD, CASS4, FAM149B1,
LAPTM4A, COMMD9, FAM114A2, RRP9, GPALPP1, DDX27, TPP1, GEMIN6, NUFIP1, YTHDF2, TRAFD1, RRBP1, SMG7-AS1, STAT2, API5, SNX17, TUBGCP5, ZMYND8, ABRAXAS2, ELOVL3, PLA2G4F, MYO19, NOL12, NADK2, ARMC2,
HDAC11, UBE2J1, GNAL, MRPL9, PDE6D, RPL5, GADD45B, ERP29, DCAF12, NMRAL2P, SCD, PRPF4, RBM12, KIAA0319, PTGES3, DEPDC1, TPST1, EXOSC1, PRPF3, SFN, LSG1, NUP54, MDC1, GOLGA1, MARCKSL1,
PPIG, PPWD1, AGPAT5, LMO4, NAA20, TRIM4, VTRNA1-2, EEF1B2, DDRGK1, MTX1, DSG2, GBF1, BUB1B, HUS1, EPOR, POLK, ELF3, ZNF414, THOC5, HIGD2A, TSEN15, TRA2B, GDAP1, WARS1, OVCA2,
MTFR1, MAD2L1BP, CCND1, GOT2, DEPDC7, PTPN6, ZNF266, NUBP1, PSMG4, SDF4, DNAJC18, HEXIM2, KLHDC4, NUDT5, LACTB2, NUP42, HARS2, URM1, RFXANK, OSBP, STX7, ADM, MT1E, CLTC, LIG3,
IARS1, KLF6, VTI1A, NFKBIL1, SERPINA11, ATP6V0D1, TOLLIP, FYN, HECTD1, TMEM184A, AP4E1, METTL4, IKBIP, DDX60, ARHGAP19-SLIT1, UBE2A, MPV17, WFDC3, PTDSS1, ATP5MK, RBM4B, ATP5MG, TRMT61B, EDC3, NXF1,
NFE2L2, TRNP1, AP2B1, RAD51B, TOMM70, ZNF24, RMND1, DUSP1, DNAJC2, MARCHF5, RPLP0, FANCC, CDKL5, ENY2, DPY19L1, FOXRED1, FTSJ1, SAMHD1, RB1CC1, TBC1D17, SIKE1, TSHZ2, KLHDC9, DNMT3A, SLC7A11,
PEF1, MCOLN1, ATXN1L, VPS4A, TRAK2, HCG25, AIFM2, ZNF3, ALKBH7, THRB, SNORD4B, CHD9, SLC38A6, RDH14, ZKSCAN3, SKA2, PSMD4, PDE4A, RNF146, TTPAL, ZAP70, NAA38, FAM76B, ZMYM1, HMOX1,
IFT52, DUS2, MRPL47, FTL, ZNF780A, SCLY, VTRNA1-3, PLPP6, MIMS1, ALKBH2, FDFT1, VAC14, TSPYL1, JRKL, GDF15, HNRNPAB, PYROXD1, CD55, SAP30BP, POLR2C, HNRNPH3, RAD23A, DCAF7, MRPL44, GOLGA5,
RPL22, MIR3649, FBXL12, OS9, DNAJC24, MIR4645, MIR484, PDGFD, LAMP1, MADD, SUPT16H, GSTT1, MYH8, SNORA17A, EXOC2, SYNRG, ZBTB4, ATF6B, HELLS, NAF1, TIMM13, CASKIN2, FDX2, HS1BP3, DGKA,
MIR18A, DDX46, ACOT13, GPX3, BDH2, EMG1, RPL26L1, GADD45A, YME1L1, COQ4, MEPCE, CMTM3, AGMAT, F11, GEMIN8P4, MTMR14, KPNA6, DOP1A, TREX1, ATG4B, ELOVL6, ZNF394, VAPB, DARS1, NDUFA2,
FARS2, CCDC121, LGALS3BP, AFG3L2, SAMM50, DCP1A, GPR39, MRPS22, TRAPPC5, BIN3, VPS72, RPLP2, TRUB1, XRCC1, GPD1, TRMT44, RECQL5, UBR2, TRUB2, RHBDD3, RAB1A, GRHL3, NDUFB7, FAM53C, BAK1,
CRTC2, ACOT7, MRM3, RPS19BP1, GFM1, H4C3, INTS12, CNKSR3, ZNF622, CCDC163, SYDE2, RSU1, PSMC3IP, ZNF711, TFAM, MIR3178, AIMP2, LEAP2, ESCO1, SLC30A9, MCM6, RNU4ATAC, SLC1A5, POLA2, JTB,
RPL11, SMPDL3B, PEX26, DDX51, NAP1L4, SLC5A6, GATC, SERPINI1, NOAZFP, DIMT1, BCAS2, METTL6, FOXA2, VPS4B, CCDC7, TBCD, RSF1, H1-4, SF3B1, VSIG10L, H4C4, UBE2D2, METTL21A, PHB2, SPICE1,
BFAR, BTD, MTF2, APBB1IP, ZC3H15, DPH7, NCBP2, SLC35B4, HERC1, HM13, GOLT1B, RPL41, CHAC2, SMCR8, MED9, DCAF17, PHACTR4, PICK1, FUCA1, NDUFA13, COMMD10, ABCA1, SNHG4, SAC3D1, LSM4,
FKTN, CSF2RB, ZNF846, POLE2, VWA3A, RASAL2, NDUFA12, SDHD, SFR1, CDC6, MT1X, TMEM126B, CNP, VEGFA, COPB1, PURA, PJVK, NAA30, NUP58, TMBIM1, TBL2, MANBAL, MTG2, ECHDC1, SSBP1,
EPSTI1, NRDC, MRPS31, S100PBP, ENOX2, CCT6B, COQ10A, CDC26, HTR2B, SERBP1, LY96, ZNF317, PRRC2C, BLMH, NOP10, PRC1, SLC17A9, HAUS8, TBC1D14, RPL36A-HNRNPH2, TBC1D22B, MED31, TTC33, NFYA, C3AR1,
HLA-E, ARFIP2, BTBD8, OBI1, CSNK1G1, TUFM, RNF216P1, EIF2AK1, RAP2B, IFT140, ANKRD12, ZBTB49, H4C2, ZNF256, RPL23A, LARS2, GTF3C2, XRCC6, BCL2L2-PABPN1, PGS1, TMEM102, PRPF40A, CDC25C, PRDX3, DPH3,
SPATA41, PPA2, RAD9A, ASF1A, TRIP11, CRLS1, MRPL50, ABCA17P, MIR3193, SSR1, PSMD8, SOX13, CALCOCO2, TM9SF4, PMEL, NOL3, PCCB, SMARCD2, GIGYF2, KIF5B, COX19, SCO1, SEC61B, CFAP36, POC1B,
OSGIN1, CCDC47, RAB21, EBLN3P, UTS2B, CTR9, LRRC27, GSS, SGO2, OAT, ZSCAN32, SPP1, VPS37A, PEX14, TOMM22, GJA1, VPS18, KDELR2, MRPL17, NAA25, MIR4442, TPX2, UNC13B, EIF1AD, ARL13B,
CKLF-CMTM1, TMX2-CTNND1, LYPLAL1, SRRD, POLR3G, WDR18, PHLDB2, IGFBP1, MARCHF7, GNPTG, FUBP1, DMAP1, MICU1, BLOC1S5, CDK11A, HPS5, BTG1, SLFN5, LRRFIP2, TSPAN31, SCN1A, LRRC61, SMAD5-AS1, DNAJC11, BBS12,
BUD13, INTS1, SELENOK, ZNF644, FPGT, TJP1, PSMD1, MT2A, NDUFAF2, MRPL24, BCL10, POMT1, BOLA1, MAX, CCDC159, SLC38A12, GTPBP10, NDOR1, SARNP, GEMIN7, HNRNPK, NUDT16L1, CERT1, PARN, HMBS,
AHI1-DT, MAN1B1, ERN1, SKIC8, PDPN, SIRT2, MTMR12, WDR7, TMEM42, LTN1, PHAX, RABAC1, WDFY1, MTHFSD, NEURL2, LPAR6, ZNF335, PHYH, PABPC1, RNF7, MYSM1, TPH2, ZNF799, MAGEH1, DUSP13B,
DHTKD1, LACTB, USO1, MMP9, ACTR2, TUT7, TXNL1, ANKRD39, CLTA, PSMB4, PROC, KIF20A, ACAD10, RPP38, SHROOM3, KIF3A, HEATR1, IDH1, UQCRB, LRATD2, MTCH1, SART1, TUSC2, GLB1L, WDR25,
RNF114, VTRNA1-1, NHP2, SUMF2, RRM2B, CGRRF1, ZNF626, ACER2, POLR2F, RNF168, ATP5PD, GOSR2, SLC7A6OS, CCDC150, LPIN3, DNAJC25-GNG10, JADE1, METAP2, PROS1, LYRM2, PWP1, ORMDL3, SEPHS2, COMMD1, ABHD10,
TEKT5, ZNF529, PDCL, ACP6, DEFB115, FTO, NME1-NME2, SNORA71C, MRPL39, ZNF614, FAM185A, ELMOD3, MBTPS1, MAGOH, CEACAM1, ARPC3, NFU1, EXO1, FGGY, PCF11, DPP8, RNU12, LPCAT3, TTLL4, EXOSC3,
HNRNPLL, UBL3, XTBD1, SYNJ2BP, PML, PSMD7, DYNC2I2, CASP4, FOSL2, SOCS2, CALCOCO1, PIGV, TUBGCP3, TOMM20, RSL24D1, ATF6, RNF123, DHFR2, SERP1, SDHC, CHERP, EXOSC4, SF3A2, RPUSD2, PPP1R15B,
HNRNPH2, MIR107, RSBN1, ANKRD40, TOR1A, CCDC90B, ZNF616, ANAPC2, MMP19, NUP133, SURF2, NLRC4, LTV1, SNRPB, RPA2, EIF3E, ZNF407, PLAA, SESN2, ZMPSTE24, KRI1, FEN1, PCNAP1, GUK1, UQCRC1,
WDR45B, WDR13, ARL6IP5, VCF2, SNHG7, TMOD3, SETMAR, PSMA2, ECD, ALG1, MTHFD2L, ZC3H18, CSPP1, RNF216, AKIRIN1, PPIL4, NPC2, AKAP8, MTAP, C2CD5, SHCBP1, DYNC2I1, P4HA1, PILRB, ZNF552,
ALKBH6, NLRP4, HSPA9, RSPH14, TPD52L2, MIR4453, ISG15, DSTYK, HRK, NOLC1, ATP5MF, UTP20, ETS2, PRKAB1, CHP1, JUN, ZFAND2A, TRMT1, MIR3616, C1D, KIF20B, EIF3I, GCLC, PNPO, USP8,
SPAG16, EIF2B4, MBD5, SYMPK, SCLT1, ERGIC3, EBP, MPHOSPH8, ARB2A, RAD54L, SLX9, SULT1C4, CCDC69, BMS1P4, SEPTIN7P9, ZNF830, PAN2, RNF130, RPL7A, SGCE, RBMXL3, ABHD5, VPS53, UBE3D, MFAP1,
IPO8, CUL4A, NDUFS5, GEMIN5, NOP56, GCG, EIPR1, PSENEN, CDC42, GGA1, CUTC, BLOC1S3, XRCC5, RHOC, AAGAB, DSN1, RPS27L, FOXP1, ZW10, PRIM2, NUF2, ZNF449, ASL, MAP2K2, DYNLT3,
HAUS3, SCAMP1, KCNA1, FASTKD5, CEP78, MRPL12, AGGF1, CCDC50, C1GALT1C1, FNTB, KAT5, COA3, RAB40C, NMI, SNRPD3, FGFR1OP2, ATF7, FANCF, H3C2, NOB1, NMNAT1, ATP6V1D, HTT-AS, ACAT1, TAMM41,
MDH1, ATRIP, ATG5, CALM1, ZCWPW1, PRIM1, STX12, WBP2, PARP3, COMMD4, PCED1A, CHEK2, CCT6A, COQ10B, EMC3, SPAG8, RPN2, ZNF277, PMVK, RFWD3, NEDD1, EXOC6B, ACBD5, ZNF460, JUNB,
ZBTB40, POP7, SEC22B, NTHL1, SPAG5-AS1, CWF19L1, SMAD6, KDM5D, CREB3, SNORD45C, DHDDS, FRG1, RBM26-AS1, DYNLT2, HNRNPA1P10, MTX2, ANO8, YJU2B, PDIA5, KY, ANKRA2, CCDC34, DSC2, EIF4B, BCL6,
MAP3K13, ZNF419, THOC1, NR0B2, PFDN4, ASB4, BCL9, MED27, SAE1, DRG2, AP2M1, NUDT9, INKA2, MED15, GTF2B, TSG101, CSNK1G3, DCAF6, C8A, SNORD36B, MED6, WARS2, NUBPL, NDUFAF4, CCDC102B,
KIFBP, PAFAH1B3, APLF, THYN1, SEC14L1, POLR2A, RPS9, WDR83OS, EARS2, NUP85, DNAAF2, IER3, SLC25A46, PREB, PHLDA1, PTPN23, KIDINS220, CCDC83, CPSF6, ANAPC16, ZC3H8, TPRA1, PNRC2, MED29, CTSD,
OAS1, CDC37L1, EEF2, MIIP, PDIA3, PPFIBP1, DHRS1, KLC4, IPO9, ISG20, CBR4, PDE8A, TRERF1, YTHDC2, RALB, TBCE, EPB41, ALG10B, EMC1, TRIAP1, ZNF304, COX6B1, KIF9, SNORA8, PARP4,
CALM2, ZNF585B, PET117, PPP6C, IMPDH2, HNRNPA1L2, CCDC137, EPRS1, ZNF233, MYBL1, TOP2A, AMBRA1, DNAJA1, ZCCHC8, SIRT1, TRAPPC11, SAR1B, NSRP1, ERLIN2, ESD, ACTL6B, VWA8, LONP2, NEMP1, CRYZL1,
ST7-AS1, YARS2, FSD1L, STOML2, AMBP, PMM1, ZNF624, MSRB1, SLC22A10, RAB1B, CDC27, ARL6, FITM2, FBXW2, TMCO1, TNKS2, SLC25A5-AS1, NUMB, ZMAT3, DNAJC25, ZNF649, CPQ, UBA1, ACSM3, TCTN3,
VEZT, FBXW5, H2AC15, ARL2BP, LRCH4, ORC3, YTHDC1, IRAG1-AS1, DAP3, NDUFA7, EYA3, RAD50, BBS1, SOD1, ZNF528, HAVCR1, BOLA3, TMEM150B, GCLM, STYK1, CAMLG, ANKS3, SMAD4, EIF2B2, CLCN7,
UBR3, RPTOR, SNHG8, F2, PBXIP1, ABCA2, MRPL38, SMPD3, ZC3H12D, DUT, ZNF764, SIRT4, H3-3B, TAOK3, DNAJC19, ZC3H3, PKN3, RAD54B, RWDD2A, APOL1, LMO1, UBE2I, ACBD3, RARS2, BLOC1S6,
HEMK2, CFL1P1, PUF60, ASGR2, ZNF420, VRK2, USP47, CYP39A1, SKIC3, UTP23, PXT1, TXNDC9, RLF, ALYREF, MRFAP1, SNRNP200, GBE1, MIR4515, MAP2K3, KPNA1, PIGF, BYSL, VPS50, BORCS8, DHX9,
GPAA1, UBE2V1, ISY1-RAB43, SERPIND1, PBK, BRD3OS, LAS1L, IFIT1, ACADVL, LAMP2, CEP83, TROAP, LANCL1, TMED9, ZNF79, PUM3, VPS26A, GLOD4, CAMK2D, NEU4, RGS5, PCID2, COG2, DNAJC17, SLC1A4,
MORF4L1, ZNF565, LDHA, PARL, SPATS2, TVP23B, ZNF217, CD28, TPCN2, LSR, CLP1, ZNF202, TBK1, TXNDC16, MTMR9, H1-10-AS1, TFIP11, CCNK, DARS2, MAPDA, EIF6, TATDN1, ZNF235, PAFAH1B2, NDUFB9,
TMEM41A, FBXO34, RPS8, TBX2, WWTR1-AS1, ARHGEF9
